GO term: oxidoreductase activity, acting on other nitrogenous compounds as donors, with NAD or NADP as acceptor
Species: Escherichia coli K-12
Database: Gene Ontology annotations
Description: Catalysis of an oxidation-reduction (redox) reaction in which a nitrogenous group, excluding NH and NH2 groups, acts as a hydrogen or electron donor and reduces NAD or NADP.
Identifier: GO:0046857
Parent terms: is a oxidoreductase activity, acting on other nitrogenous compounds as donors
Child terms with annotated genes: GMP reductase activity (1); nitrite reductase [NAD(P)H] activity (2); preQ1 synthase activity (1); azobenzene reductase (NADP+) activity (1)
Aspect: molecular function
Evidence codes: IDA direct assay; IEA electronic annotation

Genes annotated directly (2):
- queF (7-cyano-7-deazaguanine reductase): enables, IEA
- nemA (N-ethylmaleimide reductase): enables, IDA PMID:15184158

Further genes annotated to more specific terms (4):
- azoR (FMN dependent NADH:quinone oxidoreductase)
- guaC (GMP reductase)
- nirB (nitrite reductase (NADH) large subunit)
- nirD (nitrite reductase (NADH) small subunit)
